Organism: Homo sapiens
Source: miEAA, miRTarBase mature

microRNAs (5):
hsa-miR-182-5p, hsa-miR-340-5p, hsa-miR-362-5p, hsa-miR-500b-5p, hsa-miR-501-5p

microRNA set: NTM
